Organism: Schizosaccharomyces pombe
Source: PomBase single-locus phenotype annotations

Genes whose perturbation gives this phenotype (7):
- pog1 (DNA polymerase): pog1delta (deletion, Substance quantification) PMID:17868468
- oca3 (TPR repeat-containing protein Oca3): oca3delta (deletion, microscopy) PMID:40124504
- grx5 (monothiol glutaredoxin Grx5): grx5delta (deletion, quantitative PCR) PMID:20085751
- mti2 (translation initiation factor IF-2Mt): mti2delta (deletion, quantitative PCR) PMID:31350787
- msp1 (dynamin family GTPase Msp1): msp1-P300S (amino_acid_mutation, Not assayed or wild type, microscopy) PMID:27664110; msp1-P300S (amino_acid_mutation, Not assayed or wild type, cell growth assay) PMID:30658998
- cce1 (cruciform cutting endonuclease Cce1): cce1-D230N (amino_acid_mutation, Not assayed or wild type, Other) PMID:12823554; cce1deltaSAP+delta244-258 (partial_amino_acid_deletion, Not assayed or wild type, Other) PMID:12823554; cce1-D46N (amino_acid_mutation, Not assayed or wild type, Other) PMID:12823554; 3 more
- mpa1 (protein Mpa1): mpa1delta (deletion, quantitative PCR) PMID:28334955

Further genes annotated to more specific terms (2):
atp3, mts4

Phenotype: decreased cellular mtDNA level
A cell phenotype observed in the vegetative growth phase of the life cycle in which the amount of mitochondrial DNA present in the cell is lower than normal.
Identifier: FYPO:0003769
Synonyms: decreased mitochondrial DNA content; decreased mitochondrial DNA level; decreased mtDNA level; decreased mtDNA level during vegetative growth; loss of mitochondrial DNA; reduced mitochondrial DNA content
Parent terms: is a DNA content decreased during vegetative growth
Child terms with annotated genes: mtDNA absent from cell (3)
